Organism: Saccharomyces cerevisiae
Source: YeastEnrichr library PPI Hubs BioGRID 2018
Set type: interaction partners of the named gene

Genes (65):
BFR1 CKA1 CLU1 CMR1 CRN1 DBP5 DHH1 ECM29 ESP1 GLE1 HCR1 HEM15 HHT1 HHT2 HOG1 ITT1 KAP123 MEC1 MIS1 MLC1 MMS22 MTQ2 N6AMT1 NAM7 PAB1
PUF3 RLI1 RLP7 ROM2 RPA135 RPB3 RPG1 RPL16A RPL36B RPN10 RPN11 RPS4A RPS7A RPT5 RVB1 RVB2 SAM50 SBP1 SCP160 SEN54 SHE3 SPT2 SSB2 SUP35 SWH1
TAF6 TAO3 TIF34 TIF35 TMA108 TMA46 TOM1 TPH3 TRM112 UBP10 UBP3 UBP8 USO1 UTP20 VAC14

Gene list: SUP45
